# interleukin-8 binding (GO:0019959)

Organism: Mus musculus
Source: miEAA, GO Annotations indirect mature

microRNAs (14):
- mmu-miR-673-5p
- mmu-miR-674-5p
- mmu-miR-590-3p
- mmu-miR-3066-5p
- mmu-miR-466g
- mmu-miR-27b-3p
- mmu-miR-129-1-3p
- mmu-miR-434-3p
- mmu-miR-3473d
- mmu-miR-453
- mmu-miR-509-5p
- mmu-miR-27a-3p
- mmu-miR-129-2-3p
- mmu-miR-1933-3p
